Gene set: NOLC1
Species: Homo sapiens
Database: Harmonizome dataset Pathway Commons Protein-Protein Interactions
Description: nucleolar and coiled-body phosphoprotein 1.  (NCBI Entrez Gene Database, 9221)
Link: http://www.ncbi.nlm.nih.gov/gene/9221
Set type: interacting protein
Association: protein-protein associations from low-throughput or high-throughput protein-protein interaction data
Measurement: association by data aggregation

Genes (1467):
RFC2 LRP1B CAVIN1 CCNT1 SMARCAD1 DAZAP1 HIP1R CDK5RAP3 SDHA UBN1 ANAPC5 STK38L SSR4 RPS6 SPATS2L RPN2 MRPS18B AIFM1 PPIA SCYL2 NHERF1 GCN1 RRP1B EIF4A1 CNBP
ACTC1 NELFB TOE1 ANXA7 CDC73 LRPPRC SNRPD3 DSP SACK1F MAGED2 DYNC1H1 CDC5L SRP54 EIF3G POLR2G RPS4Y1 SNRPD2 FBRSL1 CHLSN FBRS POLR2C VPS35 PCNA COPS3 FXR2
GRK5 ARID1A YWHAG H1-4 TLN1 INTS1 DECR1 LUC7L PDE4D PSMD11 OPA1 ACTB SMARCA1 ORC3 DDX18 SRSF6 TMT1A CDK3 FEN1 KMT2A POTEH TRRAP KCTD12 CWC15 TRIM28
NUFIP1 NELFE UBB NOC3L MED20 AFG2B VMAC EIF2S1 RPL14 ARCN1 UBE2M H1-0 DDX17 STXBP5 RHOT1 NOP2 SLIRP PAN2 NUDT21 BCAS2 ZRANB2 CSN2 POLR3D YAF2 HDLBP
NKAPD1 ACTBL2 PSMC2 WRAP53 GPRC5A PFKFB3 ATAD3A KRT14 FAR1 MDN1 PRKAG1 PIK3R4 DDOST BTAF1 KTI12 ILK HBS1L NOP10 CDC23 MAP3K7 PFKM NDUFA9 PCGF5 MORF4L1 TRUB1
RARS1 SUN2 DDX39B POLR2J AP2B1 EIF3B WDR77 UTP14A HSPA7 PICALM COPB1 NELFCD SEC61A1 ARHGEF1 PPIG RAD21 SRSF4 CDK7 PPP1CA EIF2S3 MCM5 MICU1 IPO5 HARS2 EMG1
EPB41L2 YWHAQ YTHDC2 SRPK2 CSNK2A2 CSNK1A1L RRS1 INTS3 LSM14A LRRC47 SMU1 BZW2 NOP16 SRSF1 KMT2D PIAS1 POLR2I HSPA9 EWSR1 MED25 SREK1 ADNP STRAP RALY PRRC2A
RPLP0 TCOF1 CCT7 COBLL1 DDX3Y NOP14 EPB41L3 SLC25A5 SF3B1 SDC3 CSE1L BOLA2 HNRNPU HNRNPA0 DARS1 PKN2 MRPS16 POLE CPSF2 EIF4H PTPN23 SEPTIN9 SENP3 ZNHIT3 RPSA
TMOD3 MED9 NELFA NME1 LAMTOR1 SMARCD1 GATAD2A SFPQ ALYREF ARHGEF6 SMARCA2 RPS8 MED26 EED CPA1 ATIC RBMX MARCKS TARS1 TUBG1 POLR2A EXOSC5 PEG10 LDHA SAP18
PTCD3 RFC4 TPM4 CSDE1 ROCK1 ARR3 DHRS2 LBR DIS3 GPATCH4 PIK3R2 NIBAN2 HSPA8 SLC25A6 CKAP4 BCL7C ANXA2 CDK11A CLEC4M MRM1 EIF3K SUPT5H CPSF4 DDX54 EEF1A2
H2AC21 TCF7L2 RPS3A COPS5 U2AF1 EIF2A DKC1 USP10 H2AC13 POLG PPP2R1B KIF4A CMSS1 PARVA GTF2B TUBGCP2 UCHL5 PAXIP1 GSPT1 DDX46 MSH6 EEFSEC DDX3X UBC PCF11
UBA5 RPL36AL PARVB E2F4 LRRC59 BAZ1A GRWD1 DNALI1 ESR1 NUP155 MRPS28 CCDC59 RPL37 SRSF5 DDX19B YBX1 MRPS2 ADGRF5 RIOK1 DDX55 MED16 MRPL9 LIMS1 RCOR1 METTL13
TMEM214 RPL17 TUBB4A RPL30 CHD7 MED15 AP2A2 MAP2K7 ATP1A1 SURF6 ILF3 VRK1 CCT3 TRMT112 EIF3D ALB FERMT1 COPRS DNM1L SEH1L COIL IRAK2 THRAP3 HNRNPA3 CTNNA1
YES1 SMARCA5 DOCK1 G3BP1 CTNND1 STAT1 THOC2 SRSF7 MYH9 YWHAZ URB1 RBM10 CAPN1 NR2C2 RPL10A GTF2I MRPL12 ATP5MF EEF1B2 RPS12 PABPN1 RAB11FIP5 POLRMT HNRNPH1 GUF1
ZFR ZNF326 MED24 CCDC124 HSPA12A BABAM1 GPC4 IPO9 RPL31 CPSF7 AQR DAP3 RPS23 ZNHIT6 RPS15 TUBB3 DCTN1 HSD17B4 SQSTM1 EIF5B AHNAK KPNA1 NOL8 THBS1 TSG101
PRPF19 UBL4A RTCB NFATC2IP STAU1 DBN1 PRKDC SNW1 PIK3C2A KAT2A EHD4 NNT POLR2B NAF1 NPLOC4 RPS28 BAG2 DDX39A GNL3 UBE2N CCAR1 LSM2 CKAP5 FARP1 TFB2M
TRMT2A UTP3 SNRPA TMEM33 PCBP1 PABPC3 POLR1G SMC1A MYH1 CLTB TRIM23 MRPS35 MYO6 SUB1 MRPS15 FBL IMPA1 LONP1 APBB1IP HIRIP3 INTS13 HNRNPD CFL1 MRPS25 MAD1L1
MED14 P4HB CEBPZ USP4 EML4 SHOC2 ESF1 LSM1 WEE1 DDX41 UNC45A E2F3 G3BP2 PURA MSH2 CAVIN3 MYH4 TTN AP3D1 DDX20 MOGS SNRPD1 PIP RPS7 COPS6
NKRF RPL10 SRSF2 LARP1B DIDO1 TOP2A RPA1 SRRM1 ERG HACD3 RACGAP1 VASP RUVBL2 SNU13 AFG3L2 MTREX RB1 MARS1 PHGDH AUH ACSM2B RPS15A NOP9 MVP IQGAP1
RUVBL1 EHD1 DPF2 RAD50 RPL19 BAIAP2L1 TTC21B HDAC1 TFRC EXOC2 MTDH AURKA CAPZA1 CDK11B FLOT2 WNK4 PBXIP1 LIG3 RBM3 MYL6 XRCC6 TMPO PPM1A PMM1 MYOCD
NCAPH POLR2H KIF26A CPNE8 HNRNPUL2 TARDBP PSMC5 HSP90AA1 LARP1 CLNS1A MCM3 ZSWIM9 INTS6 PNPLA6 GNA14 RPL26L1 GCC2 NDUFA10 TRIM25 RPL38 NUF2 MAP3K14 SF3B3 KIF2A AHCTF1
RPL18 ETV6 CHD4 HSPA6 EIF4E PGD CD2AP ATP5F1B NFIC CAPRIN1 ATP12A NUP37 PAK5 UBE2Q1 TFPI WDR18 ZNF148 SRP14 WAPL GTPBP4 AP2A1 PTRH2 HNRNPF ASPH ARHGEF12
NBN ARMC10 TNXB MED1 BRD2 NDC80 PCLO RBM45 RRP7A TAF9 APLP1 HEXIM2 HMGB1 MED23 BYSL SAG A1CF TWF1 CALM1 H1-5 LSM14B SLTM SPINDOC MLKL GPATCH2
UBR5 PLRG1 PYCR3 RBBP7 AURKB TAF12 LEO1 DDX47 ACIN1 TCP1 ALPI LRRC40 HNRNPDL CSTF3 POLR2D CAPG DCAF7 HMGB2 ZFP91 CHMP4B EIF2S2 RBBP4 BCLAF1 EBNA1BP2 SMCHD1
ARFGEF2 HELLS TIAL1 ATP5F1C MED29 TUBB8 RIF1 MYLK2 UBR3 NSF ZC3H4 HNRNPA2B1 DEK HSPA1B GPKOW DHX16 HDAC2 PSMD12 HS2ST1 RPL36 SLC25A4 XPO6 ACLY MTHFD1 CLTA
ARRB1 NUCKS1 VARS2 DHX38 HSPA5 RPN1 LSM7 AP1B1 RGS3 MED4 RNF111 DDX42 NAA10 DTYMK MYH7B MRPS12 RPL7A STT3A ARAP1 RBBP5 DNAJA1 CLTC RPL4 POP5 CSK
SIRT7 MED11 HCFC1 PELP1 DMAP1 ARL1 UPF2 SMARCC1 RPL3 MIDEAS RPL8 HSPD1 EIF3M TRAP1 INA CCNL2 EIF3E NCAPD3 RPAP2 SSBP1 RPL35A GTF3C4 LUC7L3 RBM14 BSN
POLR2F ZNF512B FAAH FECH RPL22 RPL24 SDCBP FASTKD2 PRPF6 GPD2 TSLIG3A FLNA PLEC ITGB1 YBX3 SMC4 NPM1 FYTTD1 GTF3C2 PLK1 SPOUT1 EIF3F EXOC3 PRPF4 LAMB1
KRT9 SEPTIN7 PSMC6 RAP2B BUB3 NRP1 KIF11 TSN NUMA1 CLASP1 DDX6 RPL15 NAP1L1 TAB1 RAB1A ATR PPP2R1A CHERP SUMO1 RBM12 CAND1 PRPF8 DHX9 YWHAE LSM6
ALDH3A2 STAG1 CCT8 RPS19 RBM19 CDK8 CPNE3 PIP4K2B CALD1 PRP4K APEX1 CCT6A CDK13 RBM27 PWP1 MTFMT MED12 RNMT HSP90B1 GTF3C5 GSN KIFBP ZCCHC10 NCOR2 EEF1E1
POLR1A PIP4K2C PTCH2 MBD3 ZC3H11A BRIX1 LIMA1 MORF4L2 MAP2K3 MPHOSPH10 AGPAT5 MRPS27 EIF2AK4 NCOR1 COPG1 CSNK2A1 AFF4 POLR2E SND1 RIMS2 HNRNPK EPRS1 RPS3 RPS27L EFCAB14
SART3 HTATSF1 UBAP2L KCNAB1 RPL36A PSMC3 CHEK1 SMC2 KBTBD3 HNRNPLL VDAC2 ATP5PB LRP4 ATRX NDUFS1 CNTRL NUP98 ADD1 LARP4B IGF2BP2 GTF2E2 IRAG1 SRRM2 RPL21 MYH10
DCD DEPDC7 SRSF11 GEMIN5 MLLT1 DOCK8 NAT10 HNRNPL FN1 RPS26 USP48 SPIN1 ATP5PD S100A9 TUBA3C ROCK2 ANAPC2 PRMT1 ABCF3 PBRM1 KHSRP SRP72 BACH2 RANBP2 USP39
DMD LYZ PIP4K2A MED27 IMPDH2 RECQL CHD9 CPSF6 DNM2 PRMT5 ADD3 FAM120A MAP1B MRPS22 TUBGCP3 MED17 NHP2 RBM15 HMGB3 DIAPH3 MRPL48 PUS7 POTEKP SDF4 NOP58
ACTG2 INTS5 QARS PRKACA PHF5A ATP5F1D EIF3H PTBP1 MED13L ELL2 CDK4 COPB2 EIF4G2 LMNA ARHGEF11 NOC2L SART1 FTSJ3 RPS6KA4 HADHA DNAJC13 DDX56 TECR HDAC6 NARS2
COPA TGS1 DPY30 PSPC1 ILF2 SRP19 USP24 PKP3 KRT10 DDB1 SNRPC USP7 DDX5 ARF5 NONO EPS15L1 ATP2A2 ACOT9 SNRNP70 SMN2 HNRNPH3 HAGHL EEF1D FOLH1 INPP5D
DHX30 CCNL1 RPS6KB2 DDX23 ARRB2 HNF4A ARK2N SUGT1 UBAC2 RPL12 SDC2 ATM BRD8 BLM TBL2 SEC23B ABCF1 RYBP YY1 NEBL POLR1C ACTA1 DDX1 NSUN2 TUBA1A
IARS1 ARHGEF2 ZC3HAV1 PNKP KPNA2 MAP2K2 STK38 MYH13 LARP7 PEG3 SMC3 NUP93 CAMK2D ZNF687 MED21 C1QBP KHDRBS1 SPTAN1 SPAG9 POLR1E MED13 ZC3H15 DNAH3 GTPBP10 RPS27
PRRC2C PSMD1 DHX33 RPL23A NIPBL WRN SF3B4 YTHDF2 RPL13 ZMPSTE24 PPRC1 FGFBP1 PUF60 TUBB2A BUD23 MED31 MYH7 CTNNB1 CDK2AP1 RBM4 ZNF300 RPL5 RPL11 SOX15 GAR1
HNRNPA1 KPNB1 SNRNP200 PES1 UFL1 IGF2BP1 ERH CHD1L KIF3A KPNA6 THOC1 CIRBP GTPBP2 ZNF281 PAK1 HKDC1 WIZ POLD1 RPL23 YWHAH CPSF3 ASCC3 RPS29 HIRA SFMBT1
HNRNPM SPIN3 SLC16A1 DHCR7 TBL1XR1 BZW1 PUS1 KIF27 PRPF40A EEF2 NXF1 CDK12 ORC2 NOC4L MTA2 IFI16 GATAD2B POLR1F PGAP1 WDR26 MARK2 PABPC4 UBA52 RFC3 SDAD1
SNRPA1 RSL1D1 WWOX ACACA UPF1 CPSF1 SNRNP40 RPS25 NOB1 MOB1A PCBP2 DOK6 TRMT61A RPS14 RPL26 TJP1 MAP4 AIMP1 API5 NDUFB4 CAPZA2 EXOC7 MKI67 TFAM EXOC4
CEBPB RBM17 NME2 KARS1 PKM HNRNPAB NR2F6 SHROOM3 MPRIP RANGAP1 IGF2BP3 MPO LACTB RNF2 ENAH POLR1B IK FANCI NACC1 CLP1 PHKA2 MRPS7 ERI1 MED28 DNAJC9
RBM42 MRPS31 RPS18 HEXIM1 RPS11 DDX27 NOP53 EXOSC4 KCTD3 HSDL2 AIMP2 RING1 OXSR1 EXOSC6 PAK4 AUTS2 FAM234A AP3B1 ACTR1A SNRPB2 HNRNPH2 RPL27 NR2F2 RPS16 EXOC5
CNOT1 SNUPN ZBED4 KTN1 TTK SRRT UBTF NARS1 NSUN5 TSLIG3B SF3A1 NUP205 TJP2 DIAPH1 TUFM KIF21A MRPL44 BUB1 RPP30 YWHAB FUBP1 MAP3K1 OLA1 TIA1 H3-3A
CHCHD1 PSMC4 MAPK1 RANBP9 PLOD1 DDX21 NSD2 XRN2 SF3A3 FHOD1 DYNC1LI2 MRPS9 SMARCE1 EHHADH DGKE CWF19L1 AP3B2 SF3B2 ONECUT1 FUBP3 RPL32 SNRPB HSP90AB1 KANK2 RHOT2
TRMT6 EXOC1 EIF4G1 EEF1G NUCLEOLIN HNRNPR SRP9 CDK1 RFC5 SYNCRIP ACTL6A SUMO2 DDX52 ETF1 KDM1A CLPB RPS9 NOP56 BCR SRSF9 LRWD1 PECR MED19 CDC42 SERBP1
TUBB EPS8L2 KIF2C INTS12 CCDC9 XRCC5 ZNF638 PPP1R12A PNN DOCK2 PLA1A ANAPC1 TM9SF1 RPS21 DGKZ GEMIN4 SLC2A1 CDC16 POLR2L DGKG WDR43 MED8 EIF4B RPS13 RPL35
POGZ ZNF787 LAD1 SPTBN2 MRE11 SUPV3L1 CDC27 H1-10 RAE1 SLC16A3 CPNE1 RPS4X TCERG1 PABPC1 SAP30BP MYH14 AKAP8 TRPV4 ABT1 PDLIM7 GPAM EIF3J HLTF NKTR EFTUD2
TOX4 RTRAF AFDN PRPF31 CDK19 PDF ENOX2 VPS41 PUM2 SRSF3 NUDC ACTR2 RTCA EIF3C SP1 DCTN2 ME2 ARPC5L CSNK2B TUBA8 CCNC ATP5F1A VIM SLC1A3 AKAP1
TRIP13 ARHGAP32 H1-2 ANLN KRT1 L3MBTL3 SETX CCT4 IMMT SEC31B CDKN2AIP U2AF2 PSMD2 DDRGK1 SCAF4 PDCD6IP SRP68 PPM1B C19orf53 EIF4A3 CDK9 ZBTB9 DUS3L ARF4 AGBL1
SLC25A10 RABEP2 FMR1 MED6 NOA1 DNM1 MED10 STK31 LARS1 CHD8 GTPBP1 DHX8 NUP153 CUL1 AFG2A WDR33 CLIC1 LRP11 SMARCB1 MYO1C DBR1 CCNB1 FXR1 NAA38 ARHGAP21
CENPF CGN PSMD13 PSMC1 CNGA3 RPLP1 MED22 H1-1 POP1 LARP4 TAOK1 RPS4Y2 NCAPG MYBBP1A DGKH NEFH ZYX CCT5 HSPB1 SUZ12 SSB DDX31 DNAJB12 NMT1 GSDME
SF3B5 RAB13 EIF3L PPP1R10 CCDC86 ARPC5 TAF15 SEPSECS RPL7 ZCCHC3 TUBB1 ASF1B POLR3A CNP FUS SLC25A3 SLC3A2 UTRN RPS2 RFC1 NCAPD2 BUB1B RBM26 ARHGAP17 SMARCC2
HNRNPCL1 RRP9 SRPRB RBM28 MRPS34 GULP1 RPS17 H2AX RAD18 POM121 GAPDH DRG1 EPPK1 TSR1 PSMD3 PARP4 MED7 LUC7L2 SLC27A4 SMPD4 DHX15 NRIP1 RRP1 EIF3A TUBA1C
EEF1A1 CPT1A RBM39 CHUK NKAP RRP12 IPO4 SPTBN1 TUBA3E CHD3 CTPS1 COPG2 FAHD1 RPS24 FIP1L1 NCOA3 HNRNPUL1 MYL12B TRIP12 SRPRA TSLIG2 MARCKSL1 U2SURP DDX50 MED30
APP RNPS1 ESR2 NOTCH3 TUBB4B CUL5 MLH1 H2BC17 LDLRAP1 ASF1A MYO1B PCGF3 RPL28 DDX19A TMEM109 HNRNPC PURB VCP H4C6 TOP1 POLR3C RPL27A ACADS SGPL1 PRPF3
TUBA4A CTTN MATR3 FASN MME PINX1 GTF3C3 PDIA5 RBSN SEMG2 SCD VPS33B RPL6 ZC3H18 H2BC12L CCT2 LAS1L RPL18A SYMPK MRPS14 RPS10 HADHB EIF3I PARP1 MYO1D
RPLP2 IMP3 RPL29 SNRPN WDR5 ELAVL1 TRA2B MYO15B TNPO1 LSM3 PFKP MED18 RCC1 GTF3C1 HSPA1L EXOSC10 SNRPE
